Organism: Candida tropicalis MYA-3404
Source: Gene Ontology annotations
Aspect: molecular function
Evidence codes: IEA electronic annotation

Genes annotated directly: enables, IEA (4):
CTRG_02474, CTRG_02202, CTRG_03472, GAD1

Further genes annotated to more specific terms (11):
SPE2, ADE2, URA3, PCK1, MVD, PSD1, TRP3, PSD2, SPE1, PDC11, CTRG_02022

GO term: carboxy-lyase activity
Catalysis of the nonhydrolytic addition or removal of a carboxyl group to or from a compound.
Identifier: GO:0016831
Synonyms: decarboxylase activity
Parent terms: is a carbon-carbon lyase activity
Child terms with annotated genes: adenosylmethionine decarboxylase activity (1); diphosphomevalonate decarboxylase activity (1); glutamate decarboxylase activity (2); indole-3-glycerol-phosphate synthase activity (1); ornithine decarboxylase activity (1); orotidine-5'-phosphate decarboxylase activity (1); phosphatidylserine decarboxylase activity (2); phosphoenolpyruvate carboxykinase activity (1); phosphoribosylaminoimidazole carboxylase activity (1); pyruvate decarboxylase activity (1); uroporphyrinogen decarboxylase activity (1)
